Organism: Homo sapiens
Source: Enrichr library Rummagene transcription factors
Set type: gene sets mined from supplementary tables of open-access papers
Resource: https://rummagene.com/

Genes (97):
ALKBH8, ALMS1, ANAPC1, ANKRD26, ANKRD52, ASCC3, ATR, BAZ1B, BDP1, CASD1, CBFA2T2, CCAR1, CCDC14, CEP290, CHD6, CHIC1, CLOCK, DCAF1, DCAF17, DENND11, DIS3L2, DLG1, EHBP1, ELK4, EP400,
EXOG, EXOSC2, FHIP2B, FKTN, GCN1, GPR174, HEATR1, HUWE1, ICE1, INTS2, IPO9, ITPR3, KLHL20, KMT2A, LANCL1, LRBA, LRRC14, MDN1, MGA, MPRIP, MRTFB, MTOR, MTR, MYO9A, NAA30,
NEK1, NIPA1, NOM1, NPAT, NSD2, NUP205, NUP210, OTUD3, PCSK7, PKD1, PLXNA3, POLR1A, POLR3D, PRP4K, PRR12, PRRC2B, RAD18, RALGAPA1, RBAK, RFX7, RTTN, SACS, SARM1, SHPRH, SKIC3,
SLC38A1, SLC41A1, SLC4A7, SMARCAD1, SMYD4, TASOR2, TMTC3, TNRC6A, TRRAP, TTC3, TUBGCP6, USP37, UTP20, VPS13A, VWA8, WRN, XPO4, ZBTB40, ZNF236, ZNF275, ZNF354C, ZNF451

Gene set: PMC4580625-pone.0138726.s006.xlsx-Immune Molecular modules-MLL Mod KMT2A
Study: PMC4580625
